# glycine encephalopathy 1

Organism: Homo sapiens
Source: Alliance of Genome Resources disease annotations
Evidence codes: IAGP association of genotype and phenotype

A glycine encephalopathy that has material basis in homozygous or compound heterozygous mutation in the GLDC gene, a member of the mitochondrial glycine cleavage system that encodes the P protein, on chromosome 9p24.

Associated genes (1):
- GLDC (glycine decarboxylase): implicated, IAGP

Identifier: DOID:0070616
Synonyms: GCE1
Parent terms: is a glycine encephalopathy
